# maturity-onset diabetes of the young type 2

Organism: Rattus norvegicus
Source: Alliance of Genome Resources disease annotations
Evidence codes: IEA electronic annotation

A maturity-onset diabetes of the young that has material basis in heterozygous mutation in the GCK gene on chromosome 7p13.

Associated genes (1):
- Gck (glucokinase): implicated via orthology, IEA based on GCK (Hsa), Gck (Mmu)

Identifier: DOID:0111100
Synonyms: maturity-onset diabetes of the young, type II; MODY2; MODY, Glucokinase-Related; MODY, type 2; MODY, type II
Parent terms: is a maturity-onset diabetes of the young
